Organism: Homo sapiens
Source: Enrichr library Elsevier Pathway Collection
Set type: genes taking part in a curated pathway
Resource: http://www.transgene.ru/disease-pathways/

Genes (25):
IL1B RPS6 AKT1 TGFBR1 ITPR1 SLC1A3 SLC1A2 RPS6KB1 PDPK1 CCL2 MTOR EIF4E EIF4EBP1 F2 TGFBR2 GNAQ TSC2 GRM5 TSC1 ALB GJA1 RHEB AQP4 PLCB3 IL6

Set: Blood-Brain Barrier Disruption in Epileptiform Disorders
